Organism: Rattus norvegicus
Source: NCI-Nature Pathway Interaction Database, Enrichment Map gene sets
Note: members projected from human orthologs

Genes (30):
- Abi1 (abl-interactor 1)
- Adam28 (ADAM metallopeptidase domain 28)
- Arf6 (ARF GTPase 6)
- Bcar1 (BCAR1 scaffold protein, Cas family member)
- Cd14 (CD14 molecule)
- Cd81 (Cd81 molecule)
- Crk (CRK proto-oncogene, adaptor protein)
- Fn1 (fibronectin 1)
- Git1 (GIT ArfGAP 1)
- Igsf8 (immunoglobulin superfamily, member 8)
- Itga4 (integrin subunit alpha 4)
- Itgb1 (integrin subunit beta 1)
- Jam2 (junctional adhesion molecule 2)
- Jaml (junction adhesion molecule like)
- Mdk (midkine)
- Myh2 (myosin heavy chain 2)
- Prkaca (protein kinase cAMP-activated catalytic subunit alpha)
- Prkacb (protein kinase cAMP-activated catalytic subunit beta)
- Prkar1b (protein kinase cAMP-dependent type I regulatory subunit beta)
- Ptk2 (protein tyrosine kinase 2)
- Ptk2b (protein tyrosine kinase 2 beta)
- Ptpra (protein tyrosine phosphatase, receptor type, A)
- Pxn (paxillin)
- Rac1 (Rac family small GTPase 1)
- Spp1 (secreted phosphoprotein 1)
- Src (SRC proto-oncogene, non-receptor tyrosine kinase)
- Thbs2 (thrombospondin 2)
- Tln1 (talin 1)
- Vcam1 (vascular cell adhesion molecule 1)
- Ywhaz (tyrosine 3-monooxygenase/tryptophan 5-monooxygenase activation protein, zeta)

Pathway: Alpha4 beta1 integrin signaling events
